Pathway: RAF MAP kinase cascade
Species: Rattus norvegicus
Database: Reactome, Enrichment Map gene sets
Identifier: 10186531
Note: members projected from human orthologs

Genes (257):
Grin1, Rasgrp4, Nras, Camk2d, Fnta, Fgf17, ENSRNOG00000064803, Dusp9, Fgf1, Egf, Camk2b, Hras, Dusp5, Psmd13, Erbb4, Met, Pik3cb, Dab2ip, Calm3, Dusp16, Fgf23, Fntb, Ppp2r1a, Shoc2, Prkg2,
Csf2rb, Bcl2l1, Dlg3, Camk2a, Lamtor3, Mapk1, Shc2, Spta1, Rgl2, Rgl1, Psmd2, Map3k11, Psma6, Pea15, Ppp2ca, Frs2, Ptpn7, Ptk2, Psmc2, Csk, Prkcq, Il5, Psmc4, Ppp2r5a, Fgf20,
Psmd11, Fgf2, Sptbn1, Dusp1, Pebp1, Pdgfa, Rasa1, Fgf16, Fgfr3, Fgf22, Cnksr2, Ppp1cc, Psma4, Araf, Src, Frs3, Ppp2r5c, Spred2, Ubbl1, Pspn, Psmd7, Psmc1, Sptbn5, Tgfa, Rasgrf2,
Klb, Dusp10, Ranbp9, Wdr83, Golga7, Jak3, Hgf, Pdgfra, Il2rb, Ppp2r5e, Phb1, Arl2, Pik3ca, Ppp5c, Rasgrf1, Mapk12, Camk2g, Psma2, Apbb1ip, Gfra3, Fgf10, Map2k1, Ywhab, Psmd12, Psmc5,
Map2k2, Psmd3, Jak2, Angpt1, Rasa3, Psmd14, Rbx1, Gfra1, Psmc3, Braf, Mapk3, Cul3, Iqgap1, Fgf3, Ptpn3, Rap1b, Fgfr1, Rasgrp3, Psmb2, Raf1, Dusp7, Sos1, Irs1, Ralgds, Abhd17a,
Ubb, Arrb1, Erbb3, Gdnf, Tek, Erbb2, Vcl, Hbegf, Fgf5, Psmd1, Fga, Sptbn4, Kbtbd7, Dusp6, Sptan1, Lypla1, Fgf6, Spred3, Ereg, Grin2b, Rasgef1a, Il2, Jak1, Psmb6, Ppp1cb,
Psmb6l1, Rps27a, Usp17l8, Gfra4, Fgf9, Grin2d, Kitlg, Lat, Areg, Psmc6, Abhd17b, Adrm1, Psmb4, Grb2, Lrrc7, Gfra2, Kras, Kl, Pde6d, Psmb5, Fgf8, Itga2b, Ubc, Shc1, Sptbn2,
LOC147996909, Nefl, Rasa4, Flt3, Psmd8, Fgb, Rasa2, Dlg2, Ncam1, Dusp8, Brap, Ppp2cb, Rasal2, Dusp2, Fgf19, Rasgrp1, Tln1, Ppp2r5d, Rasal3, Zdhhc9, Nrg3, Pik3r1, Dusp4, Ppp2r1b, Ksr2,
Rce1, Psmd6, Syngap1, Psmb7, Mark3, Actn2, Irs2, Fgg, Fgfr4, Fn1, Rap1a, Psmb3, Il17rd, Ppp2r5b, Fgf7, Ksr1, Ret, Rapgef2, Icmt, Ptpra, Mras, Psma5, Dlg1, Nrtn, Il3ra,
Artn, Psma7, Psma3, Fgf4, Paqr3, Egfr, Nrg2, Arrb2, Dlg4, Sptb, Kit, Il2ra, Usp17l, Rasal1, Fyn, Nf1, Fgf18, Pik3r2, Btc, ENSRNOG00000066475, Cnksr1, Abhd17c, Pdgfrb, Psmb1, Psma1,
Itgb3, Spred1, Shc3, Il3, Csf2, Pdgfb, Fgfr2
